Gene set: ser15
Species: Homo sapiens
Database: Harmonizome dataset GeneRIF Biological Term Annotations
Set type: biological term
Association: gene-biological term associations from literature-supported statements describing functions of genes
Measurement: association by literature curation

Genes (14):
ATM, CHEK1, CHEK2, DYRK1A, EP300, GADD45A, HSPB1, IKBKB, NFKB1, NPM1, PLK1, RUNX3, TP53, UNC5D
